# cardiac ventricle development

Organism: Macaca mulatta
Source: Gene Ontology annotations
Aspect: biological process
Evidence codes: IBA biological aspect of ancestor; IEA electronic annotation

The process whose specific outcome is the progression of a cardiac ventricle over time, from its formation to the mature structure. A cardiac ventricle receives blood from a cardiac atrium and pumps it out of the heart.

Genes annotated directly (1):
- TMEM65 (transmembrane protein 65): involved in, IBA; IEA

Further genes annotated to more specific terms (63):
ADAMTS19 TGFB2 HAND1 TBX20 DSP WNT5A BMPR2 GJA5 NOTCH1 MYH6 BMP4 PKP2 HAND2 CITED2 TGFBR1 SLIT3 CPE WNT11 NRG1 STRA6 NPY2R MYL2 MYL3 BMPR1A SFRP2
ACVR1 APLNR ZFPM2 HEY2 ENG GATA3 JAG1 NOG TBX5 FOXF1 FOXH1 NKX2-5 HES1 SLIT2 ID2 TNNC1 EDNRA SOX11 ZFPM1 NPY5R MESP1 LRP2 PROX1 GATA4 SEMA3C
TGFB1 MED1 TNNT2 HEYL RBPJ POU4F1 SOX4 TGFBR2 SMAD7 ISL1 MYBPC3 DLL4 BMP10

Identifier: GO:0003231
Parent terms: is a cardiac chamber development
Child terms with annotated genes: cardiac ventricle morphogenesis (47); ventricular septum development (33)
